# ATP-dependent RNA helicase activity (GO:0004004)

Organism: Danio rerio
Source: FishEnrichr library GO Molecular Function 2018
Set type: genes annotated to a Gene Ontology molecular function

Genes (24):
- dhx15 (DEAH-box helicase 15)
- dhx16 (DEAH-box helicase 16)
- dhx29 (DExH-box helicase 29)
- dhx30 (DExH-box helicase 30)
- dhx32a (DEAH-box helicase 32a)
- dhx32b (DEAH-box helicase 32b)
- dhx33 (DEAH-box helicase 33)
- dhx34 (DExH-box helicase 34)
- dhx35 (DEAH-box helicase 35)
- dhx36 (DEAH-box helicase 36)
- dhx37 (DEAH-box helicase 37)
- dhx38 (DEAH-box helicase 38)
- dhx40 (DEAH-box helicase 40)
- dhx57 (DExH-box helicase 57)
- dhx8 (DEAH-box helicase 8)
- dhx9 (DExH-box helicase 9)
- dqx1 (DEAQ-box RNA dependent ATPase 1)
- helb (DNA helicase B)
- mtrex (Mtr4 exosome RNA helicase)
- skic2 (SKI2 subunit of superkiller complex)
- snrnp200 (small nuclear ribonucleoprotein 200 (U5))
- supv3l1 (SUV3-like helicase)
- tdrd9 (tudor domain containing 9)
- upf1 (UPF1 RNA helicase and ATPase)
